Positive Regulation of DNA Replication (GO:0045740)
Homo sapiens, Enrichr library GO Biological Process 2026

Set type: genes annotated to a Gene Ontology biological process
Resource: http://www.geneontology.org/

Genes (23):
AGER, ATAD5, BAZ1A, BRPF3, CDC25A, CDK2, CDKN1A, CDKN1B, CDT1, CTC1, DHX9, DNA2, EGFR, EREG, FAF1, GLI1, GLI2, KAT7, PCNA, PTK6, SMARCA5, STN1, WEE1
